Organism: Schizosaccharomyces pombe
Source: PomBase single-locus phenotype annotations

Genes whose perturbation gives this phenotype (1):
- loz1 (zf-C2H2 type transcription factor): loz1delta (deletion, reporter gene assay) PMID:28667014; loz1delta (deletion, reporter gene assay) PMID:24003116

Phenotype: decreased repression of transcription during cellular response to zinc
A cellular process phenotype observed in the vegetative growth phase of the life cycle in which negative regulation of transcription from RNA polymerase II promoter occurs to a lower extent than normal during a cellular response to zinc. Specific genes are more highly transcribed in the presence of zinc in the mutant than in wild type.
Identifier: FYPO:0003008
Synonyms: decreased negative regulation of transcription from RNA polymerase II promoter during cellular response to zinc; decreased repression of transcription during cellular response to zinc during vegetative growth; decreased transcriptional repression during cellular response to zinc; reduced repression of transcription during cellular response to zinc
Parent terms: is a abnormal negative regulation of transcription during vegetative growth
